Disease: progressive multifocal leukoencephalopathy
Species: Rattus norvegicus
Database: Alliance of Genome Resources disease annotations
Description: A viral infectious disease that involves reactivation of JC polyomavirus (Betapolyomavirus secuhominis) in immune-compromised individuals which causes the loss of white matter (which is made up of myelin, a substance the surrounds and protects nerve fibers) in multiple areas of the brain. The symptoms include hemiparesis, aphasia, dysarthria, hemianopia, cognitive impairment and coma.
Identifier: DOID:643
Synonyms: JC polyomavirus encephalitis; JC polyomavirus encephalopathies; JC polyomavirus encephalopathy; PML; progressive multifocal leukoencephalopathies
Parent terms: is a demyelinating disease; is a viral encephalitis; is a Polyomavirus Infections; is a Leukoencephalopathies; is a Slow Virus Diseases
Evidence codes: IEA electronic annotation

Associated genes (1):
- Nefl (neurofilament light chain): marker via orthology, IEA based on NEFL (Hsa)
